Organism: Candida albicans SC5314
Source: Gene Ontology annotations
Aspect: biological process
Evidence codes: IBA biological aspect of ancestor; IEA electronic annotation

Genes annotated directly (3):
- CAALFM_C112840WA (uncharacterized protein): involved in, IBA
- CAALFM_C600770CA (uncharacterized protein): involved in, IBA
- CAALFM_CR10180WA (uncharacterized protein): involved in, IBA

Genes annotated directly: acts upstream of or within, IEA (8):
- MMS22 (Mms22p)
- CAALFM_C205220CA (uncharacterized protein)
- DNA2 (bifunctional ATP-dependent DNA helicase/ssDNA endodeoxyribonuclease)
- CAALFM_C600540WA (uncharacterized protein)
- CSM3 (Csm3p)
- MPH1 (3'-5' DNA helicase)
- RAD50 (MRX complex DNA-binding subunit)
- RAD52 (recombinase)

Further genes annotated to more specific terms (7):
CAALFM_C305010CA, SMT3, CAALFM_CR00060CA, RAD51, RPN10, CAC2, PIF1

GO term: replication fork processing
The process in which a DNA replication fork that has stalled is restored to a functional state and replication is restarted. The stalling may be due to DNA damage, DNA secondary structure, bound proteins, dNTP shortage, or other causes.
Identifier: GO:0031297
Synonyms: collapsed replication fork processing; recovery from replication fork arrest; recovery from replication fork stalling
Parent terms: is a DNA-templated DNA replication maintenance of fidelity
Child terms with annotated genes: replication fork reversal (3); stalled replication fork localization to nuclear periphery (5); mitotic recombination-dependent replication fork processing (9)
